Organism: Homo sapiens
Source: ChEA3 tissue library, muscle
Content: genes co-expressed with the factor in samples of this tissue

Co-expressed genes (300):
AC007136.1, RP11-40A7.2, RPL18AP2, FAM181A, ZNF962P, SLC7A5P2, AC017028.1, CFAP100, UCN, CYREN, CHMP1B, RP13-39P12.2, NODAL, UNGP3, SAMD14, SLC22A5, BMPR1AP1, PRODH, TMEM140, SIK2, AC016734.2, RP11-17G11.1, PPARGC1A, SLC25A18, PDK4,
GGN, PFKFB3, LONRF3, KCNG2, RP3-340B19.5, DBIL5P, HNRNPA1P66, HDAC4, IL6R, ZNF750, HEMK1, NPHP4, WDR91, CCDC17, SPRTN, AP000925.2, MTCO3P38, SLC7A6, DPEP2, RP11-428P16.2, SLC19A2, FOXO1, ZBTB48, TBC1D8, F5,
PPM1L, RP11-693J15.3, ETS2, RSPH9, SLCO4A1, TBC1D22B, SLC7A8, PEX5L, GTF2IRD1, ACACB, RP11-613M10.8, PCNT, BMAL1, RP11-129G17.2, GAPDHP51, OSBPL6, RTP3, RP11-288H12.3, RP11-508N12.3, IL17REL, BTBD16, CTD-2146O16.1, RP11-95P9.1, ZBTB16, EMX1,
RP4-744I24.4, TRIM63, KDM7A, STAG3, ABCC5, CTD-3088G3.8, PLA1A, AMPD3, IP6K3, RP11-19G24.1, AC096664.2, NR4A3, ALK, AC012066.1, MYO7A, KARS1P3, SLC10A6, ZBTB38, PPFIBP2, MESTP1, SLC28A1, EFCAB7, SLC43A2, RBPMS2P1, RP11-426K3.1,
RP11-317F20.2, GS1-115G20.2, RP11-331F4.4, MEGF11, SMG1P4, MAST4, RP11-392A14.9, RP11-47G11.2, SLC30A2, MPV17, RP11-188C12.2, TP63, STON2, RP11-22N12.2, PDE4D, CPEB4, ADPRHL1, KANK1, NEDD4L, AC013474.4, ZZEF1, CEBPA, LPIN1, CTD-2525I3.8, FBXO32,
YBX2, RREB1, IRF2BP2, RORA, KCNAB2, KLHL29, ANO2, SELP, RP11-368J21.4, CYB5R2, HSPE1P21, RP11-111E14.2, AC073150.6, C8G, SLC25A25, PRPF8, GLRA1, CBX1P2, RP11-359B20.5, PSME4, LOC100421166, SMG1, ITGA2B, EIF4E2P1, UNC13D,
GCNA, ELOBP4, TENM1, LRRK2, USP54, ARPP21, TMCC3, PRKCE, EYA4, ITGAD, RHEX, APOLD1, SYT2, RP11-730A19.5, SPEN, RP3-509L4.3, POMT2, ZBTB43, MTR, RP11-474C8.3, P2RY6, OR8R1P, PGAM1P10, STH, RP11-12J10.3,
TRIM60P19, SDCBPP1, SLC25A6P5, RP11-315D13.1, BEST2, SLC24A1, AC013410.1, RP11-16E23.4, SDE2, RP11-361M10.3, DENND4A, RP11-507D14.4, TCL1A, PLA2G6, ZFAND5, BCOR, KIAA1217, ITIH1, TBCD, PRSS38, EXOC8, ALDH3A2, CRYBA1, MCF2L, RLIMP1,
RPA4, FLCN, ZXDC, MAP4K1, SLC16A10, OVCH2, RP11-154D3.1, PDE7A, KLHL21, PKD1P6, PCARE, UBR4, FMNL2, SMYD4, PLEKHA1, COX5BP2, AL590762.10, MARK2P17, ATP6V0A1, TSC22D3, SLC15A4, SF3A3P2, RP3-393E18.3, MYO18A, DDX11,
FOXO3, SYK, RP11-339B9.1, CHAC1, AK7, RP1-196A12.1, FN3K, ARL5C, ETF1P2, CES3, RP11-44D5.1, SBK3, DIAPH1, MED28, OSBPL2, POLR3E, CA15P1, MAP2K6, KCNN3, MTRNR2L6, ASLP1, RP11-34P1.1, DMBX1, IL31, RPL7L1P5,
PROKR2, GPAT3, NPIPB9, XXBAC-BCX105G6.12, C9orf72, ZIC5, RP4-791K14.2, ZCCHC2, ABCA5, RP11-316K19.3, DENND6A, AMOTL1, PALS2, SFTA3, CASTOR3P, KLHL30, EIF2AK3, LIG3, PFKFB2, RP11-804H8.5, PVRIG, ZIC2, GTPBP1, EMC3-AS1, BARHL2,
RP11-317M22.1, USP6, NUP210, RP6-24A23.6, UBR5, IRS4, CCT5P1, SLAIN1, ZNF331, NKX2-8, CCDC150P1, MTMR1, NSUN4, IL12RB2, FOXB1, PDX1, TPO, MRM3, KNOP1P4, GREB1, KLC3, AFF1, FEM1B, PCDHGC4, RP11-778J16.2

Transcription factor: FOXN4 (forkhead box N4)
